microRNA set: Nrf1
Species: Mus musculus
Database: miEAA, TransmiR Transcription factors precursor

microRNAs (555):
mmu-let-7e, mmu-let-7f-2, mmu-let-7i, mmu-mir-100, mmu-mir-101a, mmu-mir-101c, mmu-mir-103-1, mmu-mir-103-2, mmu-mir-106a, mmu-mir-107, mmu-mir-1190, mmu-mir-1191b, mmu-mir-1198, mmu-mir-12178, mmu-mir-12181, mmu-mir-12185, mmu-mir-12186, mmu-mir-12194, mmu-mir-12197, mmu-mir-12200, mmu-mir-12201, mmu-mir-1224, mmu-mir-1231, mmu-mir-124-1, mmu-mir-124-2,
mmu-mir-124-3, mmu-mir-1247, mmu-mir-1249, mmu-mir-124b, mmu-mir-125a, mmu-mir-125b-2, mmu-mir-126a, mmu-mir-1271, mmu-mir-128-1, mmu-mir-128-2, mmu-mir-129-2, mmu-mir-1291, mmu-mir-130a, mmu-mir-130b, mmu-mir-130c, mmu-mir-132, mmu-mir-140, mmu-mir-143, mmu-mir-145a, mmu-mir-146b, mmu-mir-148b, mmu-mir-151, mmu-mir-153, mmu-mir-15a, mmu-mir-15b,
mmu-mir-16-1, mmu-mir-16-2, mmu-mir-1668, mmu-mir-181c, mmu-mir-181d, mmu-mir-1839, mmu-mir-1843b, mmu-mir-185, mmu-mir-188, mmu-mir-1892, mmu-mir-1894, mmu-mir-1897, mmu-mir-1898, mmu-mir-18b, mmu-mir-1900, mmu-mir-1901, mmu-mir-1903, mmu-mir-1904, mmu-mir-1905, mmu-mir-1906-1, mmu-mir-1907, mmu-mir-191, mmu-mir-1927, mmu-mir-1929, mmu-mir-1930,
mmu-mir-1934, mmu-mir-1938, mmu-mir-1942, mmu-mir-1943, mmu-mir-1945, mmu-mir-1946b, mmu-mir-1947, mmu-mir-1948, mmu-mir-1951, mmu-mir-1953, mmu-mir-1956, mmu-mir-1958, mmu-mir-1960, mmu-mir-1962, mmu-mir-1963, mmu-mir-1964, mmu-mir-1967, mmu-mir-1968, mmu-mir-196a-1, mmu-mir-1970b, mmu-mir-1970c, mmu-mir-1981, mmu-mir-1982, mmu-mir-1983, mmu-mir-199a-1,
mmu-mir-19b-2, mmu-mir-1b, mmu-mir-204, mmu-mir-207, mmu-mir-20b, mmu-mir-210, mmu-mir-211, mmu-mir-212, mmu-mir-2139, mmu-mir-22, mmu-mir-23b, mmu-mir-24-1, mmu-mir-26a-1, mmu-mir-27b, mmu-mir-28c, mmu-mir-297a-2, mmu-mir-297a-3, mmu-mir-297a-4, mmu-mir-297b, mmu-mir-297c, mmu-mir-301a, mmu-mir-301b, mmu-mir-3057, mmu-mir-3058, mmu-mir-3060,
mmu-mir-3062, mmu-mir-3063, mmu-mir-3067, mmu-mir-3069, mmu-mir-3074-2, mmu-mir-3075, mmu-mir-3076, mmu-mir-3077, mmu-mir-3078, mmu-mir-3082, mmu-mir-3083b, mmu-mir-3084-1, mmu-mir-3084-2, mmu-mir-3086, mmu-mir-3087, mmu-mir-3089, mmu-mir-3091, mmu-mir-3092, mmu-mir-3094, mmu-mir-3095, mmu-mir-3098, mmu-mir-3099, mmu-mir-30c-1, mmu-mir-30d, mmu-mir-30e,
mmu-mir-3101, mmu-mir-3102, mmu-mir-3103, mmu-mir-3106, mmu-mir-3113, mmu-mir-32, mmu-mir-320, mmu-mir-324, mmu-mir-326, mmu-mir-33, mmu-mir-331, mmu-mir-335, mmu-mir-339, mmu-mir-340, mmu-mir-343, mmu-mir-345, mmu-mir-3473a, mmu-mir-3473c, mmu-mir-3473d, mmu-mir-3473e, mmu-mir-3473f, mmu-mir-3473g, mmu-mir-3474, mmu-mir-350, mmu-mir-3535,
mmu-mir-3547, mmu-mir-3569, mmu-mir-3572, mmu-mir-362, mmu-mir-363, mmu-mir-374b, mmu-mir-3967, mmu-mir-421, mmu-mir-423, mmu-mir-425, mmu-mir-449a, mmu-mir-449b, mmu-mir-449c, mmu-mir-450a-1, mmu-mir-450a-2, mmu-mir-450b, mmu-mir-455, mmu-mir-466a, mmu-mir-466b-1, mmu-mir-466b-2, mmu-mir-466b-3, mmu-mir-466b-4, mmu-mir-466b-5, mmu-mir-466b-6, mmu-mir-466b-7,
mmu-mir-466b-8, mmu-mir-466c-1, mmu-mir-466c-2, mmu-mir-466c-3, mmu-mir-466d, mmu-mir-466e, mmu-mir-466f-1, mmu-mir-466f-2, mmu-mir-466f-3, mmu-mir-466g, mmu-mir-466h, mmu-mir-466l, mmu-mir-466m, mmu-mir-466n, mmu-mir-466o, mmu-mir-466p, mmu-mir-466q, mmu-mir-467a-1, mmu-mir-467a-10, mmu-mir-467a-2, mmu-mir-467a-3, mmu-mir-467a-4, mmu-mir-467a-5, mmu-mir-467a-6, mmu-mir-467a-7,
mmu-mir-467a-8, mmu-mir-467a-9, mmu-mir-467b, mmu-mir-467c, mmu-mir-467d, mmu-mir-467e, mmu-mir-484, mmu-mir-486a, mmu-mir-488, mmu-mir-489, mmu-mir-491, mmu-mir-499, mmu-mir-500, mmu-mir-501, mmu-mir-5046, mmu-mir-505, mmu-mir-5098, mmu-mir-5100, mmu-mir-5103, mmu-mir-5104, mmu-mir-5104b, mmu-mir-5106, mmu-mir-5112, mmu-mir-5116, mmu-mir-5120,
mmu-mir-5121, mmu-mir-5122, mmu-mir-5125, mmu-mir-5126, mmu-mir-5129, mmu-mir-5131, mmu-mir-5132, mmu-mir-5133, mmu-mir-5134, mmu-mir-5135, mmu-mir-5136, mmu-mir-532, mmu-mir-542, mmu-mir-5615-1, mmu-mir-5616, mmu-mir-5617, mmu-mir-5618, mmu-mir-5619, mmu-mir-5620, mmu-mir-5621, mmu-mir-5622, mmu-mir-5623, mmu-mir-5624, mmu-mir-5627, mmu-mir-568,
mmu-mir-592, mmu-mir-615, mmu-mir-6236, mmu-mir-6240, mmu-mir-6241, mmu-mir-6337, mmu-mir-6345, mmu-mir-6347, mmu-mir-6353, mmu-mir-6359, mmu-mir-6368, mmu-mir-6371, mmu-mir-6374, mmu-mir-6376, mmu-mir-6387, mmu-mir-6391, mmu-mir-6392, mmu-mir-6394, mmu-mir-6399, mmu-mir-6402, mmu-mir-6403, mmu-mir-6407, mmu-mir-6409, mmu-mir-6516, mmu-mir-653,
mmu-mir-6537, mmu-mir-6541, mmu-mir-6546, mmu-mir-664, mmu-mir-669a-1, mmu-mir-669a-10, mmu-mir-669a-11, mmu-mir-669a-12, mmu-mir-669a-2, mmu-mir-669a-3, mmu-mir-669a-4, mmu-mir-669a-5, mmu-mir-669a-6, mmu-mir-669a-7, mmu-mir-669a-8, mmu-mir-669a-9, mmu-mir-669b, mmu-mir-669c, mmu-mir-669d, mmu-mir-669d-2, mmu-mir-669e, mmu-mir-669f, mmu-mir-669g, mmu-mir-669h, mmu-mir-669i,
mmu-mir-669j, mmu-mir-669k, mmu-mir-669l, mmu-mir-669m-1, mmu-mir-669m-2, mmu-mir-669o, mmu-mir-669p-1, mmu-mir-669p-2, mmu-mir-670, mmu-mir-671, mmu-mir-6769b, mmu-mir-678, mmu-mir-687, mmu-mir-688, mmu-mir-6896, mmu-mir-6897, mmu-mir-6898, mmu-mir-6899, mmu-mir-690, mmu-mir-6900, mmu-mir-6901, mmu-mir-6902, mmu-mir-6903, mmu-mir-6904, mmu-mir-6905,
mmu-mir-6906, mmu-mir-6908, mmu-mir-691, mmu-mir-6910, mmu-mir-6911, mmu-mir-6912, mmu-mir-6913, mmu-mir-6918, mmu-mir-692-2, mmu-mir-692-3, mmu-mir-6920, mmu-mir-6921, mmu-mir-6922, mmu-mir-6926, mmu-mir-6928, mmu-mir-6929, mmu-mir-693, mmu-mir-6932, mmu-mir-6933, mmu-mir-6934, mmu-mir-6936, mmu-mir-6937, mmu-mir-6938, mmu-mir-6939, mmu-mir-694,
mmu-mir-6941, mmu-mir-6942, mmu-mir-6946, mmu-mir-6947, mmu-mir-6948, mmu-mir-695, mmu-mir-6951, mmu-mir-6954, mmu-mir-6956, mmu-mir-6957, mmu-mir-6958, mmu-mir-6959, mmu-mir-6964, mmu-mir-6965, mmu-mir-6966, mmu-mir-6967-1, mmu-mir-6967-2, mmu-mir-6968, mmu-mir-697, mmu-mir-6970, mmu-mir-6971, mmu-mir-6973a, mmu-mir-6973b, mmu-mir-6975, mmu-mir-6977,
mmu-mir-6979, mmu-mir-698, mmu-mir-6984, mmu-mir-6987, mmu-mir-6988, mmu-mir-6989, mmu-mir-6990, mmu-mir-6991, mmu-mir-6992, mmu-mir-6993, mmu-mir-6994, mmu-mir-6996, mmu-mir-6998, mmu-mir-700, mmu-mir-7001, mmu-mir-7003, mmu-mir-7008, mmu-mir-7009, mmu-mir-701, mmu-mir-7012, mmu-mir-7015, mmu-mir-7018, mmu-mir-7019, mmu-mir-702, mmu-mir-7020,
mmu-mir-7021, mmu-mir-7022, mmu-mir-7023, mmu-mir-7024, mmu-mir-7026, mmu-mir-7029, mmu-mir-7030, mmu-mir-7031, mmu-mir-7032, mmu-mir-7034, mmu-mir-7035, mmu-mir-7036a, mmu-mir-7036b, mmu-mir-7039, mmu-mir-704, mmu-mir-7042, mmu-mir-7043, mmu-mir-7047, mmu-mir-7048, mmu-mir-705, mmu-mir-7051, mmu-mir-7052, mmu-mir-7053, mmu-mir-7054, mmu-mir-7055,
mmu-mir-7056, mmu-mir-706, mmu-mir-7061, mmu-mir-7063, mmu-mir-7064, mmu-mir-7065, mmu-mir-7066, mmu-mir-7067, mmu-mir-7068, mmu-mir-7069, mmu-mir-707, mmu-mir-7070, mmu-mir-7071, mmu-mir-7073, mmu-mir-7074, mmu-mir-7076, mmu-mir-7079, mmu-mir-708, mmu-mir-7080, mmu-mir-7081, mmu-mir-7082, mmu-mir-7084, mmu-mir-7085, mmu-mir-7087, mmu-mir-7088,
mmu-mir-709, mmu-mir-7090, mmu-mir-7091, mmu-mir-7115, mmu-mir-7116, mmu-mir-7117, mmu-mir-7118, mmu-mir-7119, mmu-mir-718, mmu-mir-719, mmu-mir-7212, mmu-mir-7213, mmu-mir-7214, mmu-mir-7216, mmu-mir-7219, mmu-mir-7225, mmu-mir-7229, mmu-mir-7231, mmu-mir-7234, mmu-mir-7235, mmu-mir-7236, mmu-mir-7237, mmu-mir-7242, mmu-mir-7243, mmu-mir-744,
mmu-mir-7578, mmu-mir-761, mmu-mir-762, mmu-mir-763, mmu-mir-7647, mmu-mir-7648, mmu-mir-7650, mmu-mir-7653, mmu-mir-7654, mmu-mir-7655, mmu-mir-7658, mmu-mir-7660, mmu-mir-7661, mmu-mir-7662, mmu-mir-7664, mmu-mir-7665, mmu-mir-7666, mmu-mir-7668, mmu-mir-7669, mmu-mir-7670, mmu-mir-7671, mmu-mir-7672, mmu-mir-7674, mmu-mir-7675, mmu-mir-7682,
mmu-mir-7687, mmu-mir-770, mmu-mir-7a-1, mmu-mir-804, mmu-mir-8090, mmu-mir-8094, mmu-mir-8095, mmu-mir-8098, mmu-mir-8103, mmu-mir-8107, mmu-mir-8108, mmu-mir-8109, mmu-mir-8111, mmu-mir-8112, mmu-mir-8114, mmu-mir-8116, mmu-mir-8120, mmu-mir-872, mmu-mir-873a, mmu-mir-876, mmu-mir-877, mmu-mir-9-3, mmu-mir-92a-2, mmu-mir-92b, mmu-mir-935,
mmu-mir-9718, mmu-mir-9768, mmu-mir-9769, mmu-mir-98, mmu-mir-99b
